# FOLATE PATHWAY VITAMIN LEVELS

Organism: Homo sapiens
Source: Enrichr library GWAS Catalog 2025
Set type: genes mapped to variants associated with a trait
Resource: https://www.ebi.ac.uk/gwas

Genes (10):
- GABBR2 (gamma-aminobutyric acid type B receptor subunit 2)
- CUBN (cubilin)
- FIGN (fidgetin, microtubule severing factor)
- MMUT (methylmalonyl-CoA mutase)
- NBPF3 (NBPF member 3)
- PRICKLE2 (prickle planar cell polarity protein 2)
- ALPL (alkaline phosphatase, biomineralization associated)
- FUT2 (fucosyltransferase 2 (H blood group))
- MTHFR (methylenetetrahydrofolate reductase)
- TCN1 (transcobalamin 1)
